GO term: pre-snoRNP complex
Species: Sus scrofa
Database: Gene Ontology annotations
Description: A ribonucleoprotein complex that contains a precursor small nucleolar RNA (pre-snoRNA) and associated proteins, and forms during small nucleolar ribonucleoprotein complex (snoRNP) assembly. Pre-snoRNP complexes may contain proteins not found in the corresponding mature snoRNP complexes.
Identifier: GO:0070761
Synonyms: pre-small nucleolar ribonucleoprotein complex
Parent terms: is a ribonucleoprotein complex
Aspect: cellular component
Evidence codes: IBA biological aspect of ancestor; IEA electronic annotation

Genes annotated directly (2):
- ZNHIT3 (zinc finger HIT-type containing 3): part of, IBA
- ZNHIT6 (zinc finger HIT-type containing 6): part of, IBA; IEA

Genes annotated directly: part of, IEA (5):
- PIH1D1 (PIH1 domain containing 1)
- NOP58 (NOP58 ribonucleoprotein)
- NOP56 (NOP56 ribonucleoprotein)
- NUFIP1 (nuclear FMR1 interacting protein 1)
- TAF9 (TATA-box binding protein associated factor 9)
